hsa-mir-125a
Homo sapiens, miEAA, NPInter mature

microRNAs (20):
hsa-miR-129-5p hsa-miR-146a-3p hsa-miR-146b-5p hsa-miR-208a-3p hsa-miR-208b-3p hsa-miR-212-5p hsa-miR-300 hsa-miR-302b-3p hsa-miR-331-3p hsa-miR-339-5p hsa-miR-376c-3p hsa-miR-381-3p hsa-miR-455-3p hsa-miR-486-3p hsa-miR-494-3p hsa-miR-499a-3p hsa-miR-532-3p hsa-miR-613 hsa-miR-6893-3p hsa-miR-7153-5p
